Relations of Homo sapiens PPEF2 in curated interaction databases, through Pathway Commons

PPEF2 interacts with AKAP8L (IntAct/BioGRID) [PMID 27880917]; ATP2A2 (IntAct/BioGRID) [PMID 27880917]; CACYBP (IntAct/BioGRID) [PMID 27880917]; CALM1 (IntAct/BioGRID/HPRD) [PMID 12051765, 27880917]; CALM2 (IntAct/BioGRID/HPRD) [PMID 12051765, 27880917]; CALM3 (IntAct/BioGRID/HPRD) [PMID 12051765, 27880917]; CIP2A (IntAct/BioGRID) [PMID 27880917]; DNAAF10 (IntAct/BioGRID) [PMID 27880917]; FKBP4 (IntAct/BioGRID) [PMID 27880917]; HAX1 (IntAct/BioGRID) [PMID 27880917]; KRT8 (IntAct/BioGRID) [PMID 27880917]; NUDCD3 (IntAct/BioGRID) [PMID 27880917]; PIH1D1 (IntAct/BioGRID) [PMID 27880917]; PPARG (BioGRID) [PMID 30699358]; RCN1 (IntAct/BioGRID) [PMID 27880917]; RCN2 (IntAct/BioGRID) [PMID 27880917]; RPAP3 (IntAct/BioGRID) [PMID 27880917]; RPS7 (IntAct/BioGRID) [PMID 27880917]; SDF4 (IntAct/BioGRID) [PMID 27880917]; SPAG9 (IntAct/BioGRID) [PMID 27880917]; STIP1 (IntAct/BioGRID) [PMID 27880917]; SUGT1 (IntAct/BioGRID) [PMID 27880917]; TUBB6 (IntAct/BioGRID) [PMID 27880917]; UNC119 (BioGRID) [PMID 33961781]; URI1 (IntAct/BioGRID) [PMID 27880917].
PPEF2 interacts with YWHAG (IntAct/BioGRID) [PMID 27880917].